gga-miR-1799
Gallus gallus, miRDB v6.0

Method: targets predicted by MirTarget, scored from 50 to 100; a score above 80 is most likely real

Predicted targets, score 80 to 90 (63):
- LRRC49 (leucine rich repeat containing 49)
- FSHB (follicle stimulating hormone beta subunit)
- MEGF10 (multiple EGF like domains 10)
- NT5C2 (5'-nucleotidase, cytosolic II)
- AKAP11 (A-kinase anchoring protein 11)
- GCNT2 (glucosaminyl (N-acetyl) transferase 2)
- SOWAHA (sosondowah ankyrin repeat domain family member A)
- ELAVL4 (ELAV like RNA binding protein 4)
- JMJD4 (jumonji domain containing 4)
- CCDC177 (coiled-coil domain containing 177)
- CCDC47 (coiled-coil domain containing 47)
- POU2AF1 (POU class 2 homeobox associating factor 1)
- TENM2 (teneurin transmembrane protein 2)
- MED9 (mediator complex subunit 9)
- USP14 (ubiquitin specific peptidase 14)
- UVRAG (UV radiation resistance associated)
- PHACTR1 (phosphatase and actin regulator 1)
- MAT2B (methionine adenosyltransferase 2B)
- FAF1 (Fas associated factor 1)
- GPHRB (golgi pH regulator B)
- TAGLN3 (transgelin 3)
- MIDEAS (mitotic deacetylase associated SANT domain protein)
- ADRA2C (adrenoceptor alpha 2C)
- UBE2R2L (ubiquitin conjugating enzyme E2 R2)
- ACOD1 (aconitate decarboxylase 1)
- SLC25A26 (solute carrier family 25 member 26)
- SYT13 (synaptotagmin 13)
- CBFB (core-binding factor beta subunit)
- PSMB2 (proteasome subunit beta 2)
- KIF9 (kinesin family member 9)
- PIAS2 (protein inhibitor of activated STAT 2)
- SOSTDC1 (sclerostin domain containing 1)
- GAPVD1 (GTPase activating protein and VPS9 domains 1)
- PXDC1 (PX domain containing 1)
- RBM33 (RNA binding motif protein 33)
- CPE (carboxypeptidase E)
- FAM129A (family with sequence similarity 129 member A)
- Lnx2b (ligand of Numb protein X 2-like)
- CCDC160 (coiled-coil domain containing 160)
- TUBE1 (tubulin epsilon 1)
- RPA1 (replication protein A1)
- GNPTAB (N-acetylglucosamine-1-phosphate transferase alpha and beta subunits)
- MCM4 (minichromosome maintenance complex component 4)
- HCN1 (hyperpolarization activated cyclic nucleotide gated potassium channel 1)
- TMTC2 (transmembrane and tetratricopeptide repeat containing 2)
- GABRB3 (gamma-aminobutyric acid type A receptor beta3 subunit)
- ABCB10 (ATP binding cassette subfamily B member 10)
- EGFR (epidermal growth factor receptor)
- CAMSAP2 (calmodulin regulated spectrin associated protein family member 2)
- CPQ (carboxypeptidase Q)
- FNBP1L (formin binding protein 1 like)
- GPR85 (G protein-coupled receptor 85)
- XKR6 (XK related 6)
- SREK1 (splicing regulatory glutamic acid and lysine rich protein 1)
- GUCY2C (guanylate cyclase 2C)
- PROX1 (prospero homeobox 1)
- LYVE1 (lymphatic vessel endothelial hyaluronan receptor 1)
- NETO1 (neuropilin and tolloid like 1)
- IRX2 (iroquois homeobox 2)
- PHF21A (PHD finger protein 21A)
- CASP3 (caspase 3)
- FRMPD4 (FERM and PDZ domain containing 4)
- GFRAL (GDNF family receptor alpha like)

Predicted targets, score 90 to 100 (18):
AGPAT5L, CIMIP1, CTNND2, FRA10AC1, GCG, HIPK3, KAT6A, LARP6, NECAP1, NOS2, NUDCD1, PGS1, RSPH10B, SARAF, SPMIP6, WASHC4, YTHDF2, ZCCHC9

Transcript models since retired from RefSeq, score 80 or more (34):
- XM_015273860
- XM_015273863
- XM_015273871
- XM_015276478
- XM_015277237
- XM_015277934
- XM_015278973
- XM_015279397
- XM_015279399
- XM_015281230
- XM_015281735
- XM_015281736
- XM_015282433
- XM_015283533
- XM_015283535
- XM_015283621
- XM_015283933
- XM_015284730
- XM_015285434
- XM_015287271
- XM_015288603
- XM_015288644
- XM_015289410
- XM_015290307
- XM_015290641
- XM_015290948
- XM_015290950
- XM_015290952
- XM_015293112
- XM_015296465
- XM_015296671
- XM_015298530
- XM_015298628
- XM_415450
